Phenotype: abnormal L3 dorsal root ganglion morphology
Species: Mus musculus
Database: Mouse Genome Informatics, Mammalian Phenotype annotations of single-gene genotypes
Description: any structural anomaly of the group of nerve cell bodies located on the dorsal spinal roots within the vertebral column at the level of the third lumbar vertebra
Identifier: MP:0006405
Synonyms: abnormal L3 dorsal root ganglia morphology; abnormal L3 DRG morphology
Parent terms: is a abnormal lumbar dorsal root ganglion morphology

Genes whose perturbation gives this phenotype (1):
- Bcl2 (B cell leukemia/lymphoma 2): Bcl2<tm1Mpin>/Bcl2<tm1Mpin> PMID:8755480
